Organism: Homo sapiens
Source: Rat Genome Database disease ontology annotations
Evidence codes: IAGP association of genotype and phenotype

Genes annotated directly (1):
- OSMR (oncostatin M receptor): IAGP from ClinVar; IAGP from OMIM; IAGP from ClinVar PMID:19690585; 2 more

Disease: primary localized cutaneous amyloidosis 1
A primary cutaneous amyloidosis that has material basis in heterozygous mutation in the gene encoding oncostatin M receptor-beta (OSMR) on chromosome 5p13.
Identifier: DOID:0080930
Synonyms: familial primary localized cutaneous amyloidosis-1; OSMR-RELATED CONDITION; PCA1; PLCA1; primary cutaneous amyloidosis 1
Parent terms: is a primary cutaneous amyloidosis
